Organism: Homo sapiens
Source: Human Reference Atlas ASCT+B tables
Organ: main bronchus

Gene markers (4):
- DCN (decorin)
- COL2A1 (collagen type II alpha 1 chain)
- MFAP4 (microfibril associated protein 4)
- COL1A2 (collagen type I alpha 2 chain)

Protein markers (1):
- COL2A1 (collagen type II alpha 1 chain)

Cell type: tracheobronchial chondrocyte, main bronchus
Located in: cartilage of bronchus
